Organism: Homo sapiens
Source: ChEA3 tissue library, breast
Content: genes co-expressed with the factor in samples of this tissue

Co-expressed genes (300):
ZNF761 ZNF845 ZNF28 ZNF468 ZNF252P ZBTB11 ATAD2B ZNF816 ZNF681 MCM9 ZNF765 ZNF808 ZNF701 ARID2 CAND1 ZNF254 GSTCD FANCD2 BRI3BP PHLPP2 USP37 GRHL2 ZNF616 SPICE1 RALGAPA1
ZNF148 BRCA2 PEX13 ATMIN RANBP17 TRPM7 TTF2 KICS2 CMTR2 ZNF253 CCNT1 ZNF680 ZNF736 ZNF623 STX17 ZNF564 MGA ATR GAN ZNF624 WDR5B RBAK CTD-2245F17.3 BRWD1 ZNF480
PTPN4 HECTD1 GEN1 BRIP1 ZNF12 SFMBT1 AP4E1 SPPL2A MYO5C ZBED6 ZNF772 POLQ ZNF544 ZNF250 TYW2 ZDHHC23 SYAP1 BIRC6 ZNF138 ZBTB37 KLHL28 TBC1D30 ZDHHC20 BAGE2 ZMYM2
FANCM RBM12B AP1G1 GABPB1 ZNF708 PARD6B ZNF260 HAPSTR1 H2BC6 ATXN7 PPP6R3 SPOPL DPY19L4 FZD3 ZNF100 GAPVD1 ZNF778 USP15 NUP107 MPHOSPH9 TUBD1 BMPR1A MED13 ZNF730 ZFP30
PEX1 ZFP62 ERCC6L2 INIP GDAP2 ALG10 VPS13B ZNF510 CSDE1 LRRC58 RPS6KB1 ZNF718 ZNF627 PUS7L DTWD2 CTPS2 NUCKS1 PLEKHF2 G2E3 SBNO1 HIPK1 EMP2 STYX CEP350 TOGARAM1
ZNF714 ZNF484 CPSF6 ZNF124 ZNF43 SCAF11 SAMD15 NBN LNX2 ZRANB3 INPP4B GPHRB SLC38A1 ZNF732 CHD6 PTBP3 ALMS1 SUDS3 KRABD5 DMXL2 ARPP19 DTD2 ZNF14 ATF7IP2 CPNE3
ZNF85 ZNF619 NDUFS1 STRBP ZBTB24 STRN3 CNOT2 CCSER1 ZNF614 LIN54 RO60 ZNF417 ZNF615 SIKE1 ZFP90 APPBP2 TRIM37 SP3 TSGA10 CCDC83 SIX4 TBK1 SOCS4 USP46 TRNT1
PTPN3 H3C6 RIF1 NRAS DDX6 UBR5 ELK4 PLCG2 LRBA ZNF597 ZFYVE16 PMS2 ZNF572 ZBTB6 NSD1 ZBTB41 PRORP THAP6 ERI2 METTL6 TYW5 H1-3 RAB3IP KDM5B ZNF451
ZNF329 IDE ZNF267 RP11-15E18.5 VMP1 DCUN1D1 ZNF518A LEMD3 ZNF443 ADAT1 H2BC10 GNAI3 VSIG10 ZNF813 ZNF724 TOP2B SYNJ2BP RXYLT1 BAG5 KB-1562D12.3 MPZL3 RNF139 AC092881.1 ZNF107 BTBD7
DMXL1 QTRT2 PDS5A SENP6 MAP3K2 NDUFB8P2 ZNF433 DBR1 H1-5 ZNF799 ZNF141 ALG10B CPSF2 B3GALNT1 PHC3 NRIP1 TMOD3 TOPBP1 SMIM14 ZNF91 PANK1 PATJ ZNF594 NCOA3 MATR3
MARVELD3 CIPC INTS8 TPM3P9 BCLAF1 ZFP14 H3C8 GTF2E1 SLC35A3 TLK2 INTS2 DGKH FUT9 H2AC20 WDR89 NAA50 MON2 NAPG CRNKL1 ZFP1 MAPK6 SLC2A3P4 ZNF551 MARVELD2 OTUD6B
DHX40 NEBL PPP4R2 SPATS2 ANKRD18EP CCDC170 ZNF24 ZNF257 PDIK1L EXOC6 RMDN1 ZDHHC21 DCAF13 ZNF217 ZNF286A LARP4 ZHX1 DNAJB14 SENP1 SF3B3 H3C7 ATP6V1A SF3B1 USP6NL NDUFAF6

Transcription factor: ZNF525 (zinc finger protein 525)
